# NONMMUG007774

Organism: Mus musculus
Source: miEAA, NPInter mature

microRNAs (26):
mmu-miR-1192, mmu-miR-1298-5p, mmu-miR-133b-3p, mmu-miR-133c, mmu-miR-135a-5p, mmu-miR-138-5p, mmu-miR-149-5p, mmu-miR-24-3p, mmu-miR-29b-3p, mmu-miR-29c-3p, mmu-miR-3064-5p, mmu-miR-3085-3p, mmu-miR-329-3p, mmu-miR-338-3p, mmu-miR-342-3p, mmu-miR-362-5p, mmu-miR-382-5p, mmu-miR-423-3p, mmu-miR-495-3p, mmu-miR-5124b, mmu-miR-532-5p, mmu-miR-6361, mmu-miR-6369, mmu-miR-6410, mmu-miR-6413,
mmu-miR-876-5p
